# Severe Histoplasma capsulatum infection

Organism: Homo sapiens
Source: Human Phenotype Ontology gene annotations

Histoplasmosis infection involving multiple sites of the body. Disseminated histoplasmosis can involve various organs, including reticuloendothelial organs, gastrointestinal tract, adrenal glands, central nervous system, endovascular structures, kidney, and skin. It typically presents with systemic symptoms like fever, generalized fatigue, night sweats, weight loss, and the symptoms related to the specific organ involved. Severe disseminated disease can manifest as septic shock, multi organ failure, and ARDS.

Genes with this phenotype in their diseases (1):
- STAT1 (signal transducer and activator of transcription 1): autoimmune enteropathy and endocrinopathy - susceptibility to chronic infections syndrome (OMIM:614162, 3/5)

Identifier: HP:0032257
Synonyms: Disseminated histoplasmosis; Invasive histoplasmosis; Progressive disseminated histoplasmosis; Severe histoplasmosis
Parent terms: is a Unusual Histoplasma capsulatum infection
